MYBL2 (MYB proto-oncogene like 2)
Homo sapiens, UniBind robust binding sites

Method: ChIP-seq peaks with a well-placed motif match, within 1000 bases of a transcription start site; from most of the collection's experiments

Genes with a site, most supported first (161):
ZMYM1, DEPDC1, DEPDC1-AS1, LINC03102, ANP32E, RNU2-17P, ATF6, ATF6-DT, ENSG00000223869, ENSG00000289439, CSTF2T, ENSG00000232229, PCGF5, KIF11, ARHGAP19, ARHGAP19-SLIT1, CFAP43, WEE1, CKAP5, LRP4-AS1, MS4A4E, INCENP, AP002793.1, RNF26, HYLS1,
FERRY3, RAD51AP1, NCAPD2, MRPL51, LINC02367, AC009533.3, AC009533.4, ATF7IP, ENSG00000244573, ENSG00000290040, ARHGDIB, AC009509.2, LINC01619, GAS2L3, CIT, ZNF268, ENSG00000279677, ENSG00000290808, G2E3, Y_RNA, CDKN3, FBXO34, FBXO34-AS1, PPP2R5C, ENSG00000259088,
ARHGAP11A, ENSG00000262728, ARHGAP11A-SCG5, BUB1B, ARPP19, CCNB2, ENSG00000259315, ENSG00000279758, ATF7IP2, MAZ, AC009133.4, ENSG00000230647, UBB, TOP2A, FOXK2, LINC00668, LIPG, CDKN2D, ZNF221, UBE2S, CALM2, ENSG00000273269, PNPT1, BUB1, LOC105373554,
CKAP2L, ENSG00000223631, LINC01090, STK17B, SGO2, FEV, CUL3, MSL3P1, ENSG00000279809, AURKA, CSTF1, ENSG00000233236, AP000688.3, LOC105369306, RANGAP1, GTSE1, GTSE1-DT, FOXP1, ENSG00000234629, LINC00879, TOMM70, LNP1, ECT2, ENSG00000289859, COQ2,
EGF, ALPK1, JADE1, MIR3688-2, HMGB2, ENSG00000288728, DEPDC1B, ENSG00000287434, CCNB1, AC010273.2, LINC01332, FABP5P5, ARL14EPL, HAVCR2, MED7, PTTG1, CEP192P1, AC139493.2, AL109914.1, ZNF165, TDRG1, LINC00951, TTK, ENSG00000225264, DPY19L2P3,
ENSG00000237004, PMS2P7, STAG3L3, ENSG00000277072, ENSG00000289346, ENSG00000290833, PMS2P2, STAG3L1, LINC02932, GPR85, RNU6-11P, TMEM140, EZH2, ENSG00000254067, ARMC1, LINC02849, RAD21, RAD21-AS1, MIR3610, IFT74, PLAA, ARHGEF39, CKS2, CDK5RAP2, SSX3,
ENSG00000225055, SPIN4, KIF4A, PDZD11, JPX, ENSG00000274430, ENSG00000276784, ZMAT1, ZNF280C, LINC02243, RBMX
